Organism: Rattus norvegicus
Source: Alliance of Genome Resources disease annotations
Evidence codes: IEA electronic annotation; IEP expression pattern; IMP mutant phenotype

Associated genes (19):
- Aif1 (allograft inflammatory factor 1): marker, IEP PMID:18931666
- Als2 (alsin Rho guanine nucleotide exchange factor ALS2): implicated via orthology, IEA based on ALS2 (Hsa)
- Bscl2 (BSCL2 lipid droplet biogenesis associated, seipin): implicated via orthology, IEA based on BSCL2 (Hsa)
- Chchd10 (coiled-coil-helix-coiled-coil-helix domain containing 10): implicated via orthology, IEA based on chchd10 (Dre)
- Dctn1 (dynactin subunit 1): implicated via orthology, IEA based on DCTN1-p150 (Dme)
- Gstt1 (glutathione S-transferase theta 1): implicated via orthology, IEA based on GSTT1 (Hsa)
- Htra2 (HtrA serine peptidase 2): implicated via orthology, IEA based on HTRA2 (Hsa)
- Kif5a (kinesin family member 5A): implicated via orthology, IEA based on Khc (Dme)
- Kif5b (kinesin family member 5B): implicated via orthology, IEA based on Khc (Dme)
- Mospd4 (motile sperm domain containing 4): implicated via orthology, IEA based on Vap33 (Dme)
- Mt3 (metallothionein 3): implicated, IMP PMID:16382788
- Nos1 (nitric oxide synthase 1): marker via orthology, IEA based on NOS1 (Hsa)
- Sod1 (superoxide dismutase 1): implicated via orthology, IEA based on SOD1 (Hsa)
- Tardbp (TAR DNA binding protein): implicated via orthology, IEA based on TARDBP (Hsa)
- Vapa (VAMP associated protein A): implicated via orthology, IEA based on Vap33 (Dme)
- Vapb (VAMP associated protein B and C): implicated via orthology, IEA based on Vap33 (Dme)
- Vps54 (VPS54 subunit of GARP complex): implicated via orthology, IEA based on scat (Dme)
- Vwa1 (von Willebrand factor A domain containing 1): implicated via orthology, IEA based on vwa1 (Dre)
- Wrap53 (WD repeat containing, antisense to TP53): implicated via orthology, IEA based on WDR79 (Dme)

Further genes annotated to more specific terms (192):
Nefl, Pon2, Gsto1, Smn1, Gsk3a, Bptf, Itpr2, Chchd2l3, Zfp106, Map4, Dll1, Lcn2, Jag2, Hnrnpa1, Rara, Rapgef2, Epg5, Hspb1, Tuba1a, Eif2ak2, Wars1, Unc13a, Syt13, Anxa11, Chmp2b,
Hmgb1, C9orf72, Dpp6, Itih4, Tuba8, Kdr, Pfn4, Lrp12, Hspb8, Atp7b, App, Ubqln1, Mmp1b, Pon3, Sord, Grn, Setx, Gdnf, Atxn2l, Tuba1a-ps1, Hnrnpa2b1, Got1, Igf1r, Pgf, Emilin1,
Aox1, Sptlc1, Apoe, Golt1a, Ddx20, C5ar1, Sptan1, Ubqln2, Kif20a, Atp13a4, Plekhg5, Bicd1, Nars1, Chchd2, Des, Pfn1, Ubqln3, Rtn2, Cryab, mt-Nd6, Dll4, Jag1, Trpm7, Ewsr1, Nefh,
Mthfr, Fbxo38, Ptprz1, Fig4, Msi1, Nefm, Gsk3b, Ang, Nek1, Erbb4, Ptgs2, Mtrex, Tuba1c, Trpv4, Slc11a2, Adarb1, Uba1, Mmp1, Ubqln5, Als2cl, Rcc1, Tia1, Serpinf1, Nfe2l2, Hdac4,
Tbk1, Kif1b, Vcp, Anxa7, Txnrd1, Hmgb1-ps34, Tfam, Mstn, Nrg1, Psmc4, Gars1, Sarm1, Ppargc1a, Tuba4a, Msi2, Igf2r, Slc52a2, Ighmbp2, Vrk1, Vdr, Stmn2, Atp13a5, Tuba1b, Chmp2a, Hnrnpab,
Ubqln4, Hexb, Fus, Tuba3b, Gsto2, Psmc5, Ubqlnl, Hmgb1-ps8, Asah1, Ar, Ccs, Golt1b, Nr1d2, Hmgb1l2, Lrrk2, Fusl1, Optn, Bag3, Psmb1, Sod2, Sncg, Kcnj10, Atp13a3, Tubal3, Cryaa,
Slc5a7, Hmgb1-ps33, Bcl2l1, Hspb2, Atxn2, Prph, Hmgb1l5, Matr3, Gemin2, Keap1, Anxa5, Atp7a, Slc52a3, Nek8, C3, Ss18l1, Ankrd1, Sigmar1, Dnajb2, Reep1, Bicd2, Sqstm1, Vegfa, Mmp2, Slc1a2,
Spg11, Taf15, Nr1d1, Dync1h1, Coq7, Atp13a2, Mmp9, Epo, Tuba3a, Mapt, Ang2, Ccr2, Aqp4, Yars1, Hspb3, Nek9, Tial1

Disease: motor neuron disease
A neurodegenerative disease that is located in the motor neurons.
Identifier: DOID:231
Synonyms: familial motor neuron disease; Lower Motor Neuron Disease; motor neuron diseases; Motor System Disease; Motor System Diseases; secondary motor neuron disease
Parent terms: is a neurodegenerative disease; is a neuromuscular disease
Child terms with annotated genes: infection-induced acute-onset axonal neuropathy (1); multisystem proteinopathy (1); spinal muscular atrophy (54); progressive bulbar palsy (2); MOTOR NEURON ATROPHY (159)
